Regulator: Hnf4g (hepatocyte nuclear factor 4, gamma)
Species: Mus musculus
Database: RegNetwork

Targets (6):
- Nkx2-1 (NK2 homeobox 1)
- Emx1 (empty spiracles homeobox 1)
- Ncoa3 (nuclear receptor coactivator 3)
- Dlx5 (distal-less homeobox 5)
- Nr0b2 (nuclear receptor subfamily 0, group B, member 2)
- Tlx3 (T cell leukemia, homeobox 3)
